Organism: Homo sapiens
Source: Harmonizome dataset DGIdb Drug Targets 2026
Set type: drug
Association: protein-drug associations by data aggregation and curation
Measurement: association by data aggregation

Genes (8):
THPO MTOR ATAD5 CYP2C9 CYP2C19 CYP1A2 CYP2D6 CYP3A4

Gene list: DIPHENYLENEIODONIUM
Link: https://dgidb.org/results?searchType=drug&searchTerms=DIPHENYLENEIODONIUM
